Curated Gene Ontology annotations of one organism
Evidence codes: ISS sequence or structural similarity

clathrin-dependent endocytosis of virus by host cell (biological process, GO:0075512)
- env (Envelope glycoprotein gp160): involved in, ISS

fusion of virus membrane with host plasma membrane (biological process, GO:0019064)
- env: involved in, ISS

viral protein processing (biological process, GO:0019082)
- env: involved in, ISS

virion attachment to host cell (biological process, GO:0019062)
- env: involved in, ISS

host cell plasma membrane (cellular component, GO:0020002)
- gag (Gag polyprotein): located in, ISS
- env: located in, ISS

virion membrane (cellular component, GO:0055036)
- gag: located in, ISS

Organism: HIV-1 M:H_90CF056
